microRNA: cfa-miR-365
Species: Canis lupus familiaris
Database: miRDB v6.0
Method: targets predicted by MirTarget, scored from 50 to 100; a score above 80 is most likely real

Predicted targets, score 80 to 90 (29):
- ALDH7A1 (aldehyde dehydrogenase 7 family member A1)
- ANKRD11 (ankyrin repeat domain containing 11)
- CDC40 (cell division cycle 40)
- CPN1 (carboxypeptidase N subunit 1)
- CREBRF (CREB3 regulatory factor)
- DCPH1 (damage control phosphatase 1)
- E2F2 (E2F transcription factor 2)
- EAPP (E2F associated phosphoprotein)
- EPC1 (enhancer of polycomb homolog 1)
- HHIP (hedgehog interacting protein)
- KLF3 (KLF transcription factor 3)
- LOC490770 (acyl-coenzyme A thioesterase 1)
- LRRTM4 (leucine rich repeat transmembrane neuronal 4)
- LYSMD3 (LysM domain containing 3)
- MYZAP (myocardial zonula adherens protein)
- NOCT (nocturnin)
- NOXRED1 (NADP dependent oxidoreductase domain containing 1)
- PRPF40A (pre-mRNA processing factor 40 homolog A)
- RAPGEF4 (Rap guanine nucleotide exchange factor 4)
- RICTOR (RPTOR independent companion of MTOR complex 2)
- SPIRE1 (spire type actin nucleation factor 1)
- SRP72 (signal recognition particle 72)
- SYNJ1 (synaptojanin 1)
- TLL2 (tolloid like 2)
- TMEM100 (transmembrane protein 100)
- TMOD3 (tropomodulin 3)
- TRAM1 (translocation associated membrane protein 1)
- TRIM24 (tripartite motif containing 24)
- ZNF385D (zinc finger protein 385D)

Predicted targets, score 90 to 100 (17):
ADD3, ZNF148, USP33, BTBD3, MYLK, SLC5A8, SOCS5, CREB5, NR1D2, ANKRD17, ZNF644, GLYAT, SIAH3, ACVR1, SGK1, USP48, PCNP

Transcript models since retired from RefSeq, score 80 or more (63):
XM_003432525 XM_003639537 XM_005620554 XM_005620556 XM_005620558 XM_005620559 XM_005620893 XM_005621942 XM_005621945 XM_005621948 XM_005628591 XM_005628593 XM_005628594 XM_005629197 XM_005629198 XM_005629199 XM_005631023 XM_005631791 XM_005631792 XM_005639587 XM_005640195 XM_005640317 XM_014106742 XM_014107070 XM_014107071
XM_014108961 XM_014109166 XM_014109679 XM_014109680 XM_014109681 XM_014109682 XM_014109683 XM_014110686 XM_014110688 XM_014110689 XM_014110797 XM_014110802 XM_014110812 XM_014110816 XM_014111742 XM_014111743 XM_014111744 XM_014111745 XM_014112790 XM_014113069 XM_014113124 XM_014113126 XM_014113128 XM_014114845 XM_014114847
XM_014115739 XM_014119046 XM_014119047 XM_014119048 XM_014119049 XM_014119147 XM_014119440 XM_014119441 XM_014119761 XM_014120856 XM_545140 XM_546778 XM_549615
